# protein-containing complex (GO:0032991)

Organism: Rattus norvegicus
Source: miEAA, GO Annotations indirect mature

microRNAs (68):
- rno-let-7a-5p
- rno-miR-1-3p
- rno-miR-100-5p
- rno-miR-101a-3p
- rno-miR-103-3p
- rno-miR-107-3p
- rno-miR-125a-5p
- rno-miR-132-3p
- rno-miR-133a-3p
- rno-miR-133a-5p
- rno-miR-135a-5p
- rno-miR-138-5p
- rno-miR-140-3p
- rno-miR-140-5p
- rno-miR-142-5p
- rno-miR-146a-5p
- rno-miR-152-3p
- rno-miR-15b-5p
- rno-miR-16-5p
- rno-miR-17-5p
- rno-miR-181a-5p
- rno-miR-181d-3p
- rno-miR-182
- rno-miR-18a-5p
- rno-miR-195-5p
- rno-miR-19b-3p
- rno-miR-200a-3p
- rno-miR-206-3p
- rno-miR-21-5p
- rno-miR-212-3p
- rno-miR-221-3p
- rno-miR-222-3p
- rno-miR-223-3p
- rno-miR-24-3p
- rno-miR-25-3p
- rno-miR-26a-5p
- rno-miR-26b-5p
- rno-miR-290
- rno-miR-293-5p
- rno-miR-298-5p
- rno-miR-29a-3p
- rno-miR-29b-3p
- rno-miR-29c-3p
- rno-miR-30a-3p
- rno-miR-30a-5p
- rno-miR-30b-5p
- rno-miR-30c-5p
- rno-miR-338-3p
- rno-miR-34a-3p
- rno-miR-34a-5p
- rno-miR-34c-5p
- rno-miR-351-3p
- rno-miR-378a-3p
- rno-miR-378a-5p
- rno-miR-383-5p
- rno-miR-433-3p
- rno-miR-497-5p
- rno-miR-499-5p
- rno-miR-542-3p
- rno-miR-543-5p
- rno-miR-664-3p
- rno-miR-7a-5p
- rno-miR-7b
- rno-miR-93-5p
- rno-miR-96-5p
- rno-miR-99a-5p
- rno-miR-99b-5p
- rno-miR-9a-5p
